Organism: Bos taurus
Source: Gene Ontology annotations
Aspect: cellular component
Evidence codes: IEA electronic annotation

Genes annotated directly (1):
- SMG5: part of, IEA

GO term: nonsense-mediated decay complex
A highly conserved protein complex that recognises and elicits the rapid degradation of mRNAs in which an amino-acid codon has changed to a nonsense codon; occurs when the 3' end is not protected by a 3'-poly(A) tail; degradation proceeds in the 3' to 5' direction.
Identifier: GO:0170010
Synonyms: Upf complex
Parent terms: is a catalytic complex
